Duane retraction syndrome 3
Xenopus tropicalis, Alliance of Genome Resources disease annotations

A Duane retraction syndrome that has material basis in heterozygous mutation in the MAFB gene on chromosome 20q12.

Identifier: DOID:0061029
Synonyms: Duane retraction syndrome 3 with or without deafness; Duane retraction syndrome type 3; Duane syndrome type 3; DURS3
Parent terms: is a autosomal dominant disease; is a Duane retraction syndrome
Evidence codes: IEA electronic annotation

Associated genes (1):
- mafb (v-maf avian musculoaponeurotic fibrosarcoma oncogene homolog B): implicated via orthology, IEA based on MAFB (Hsa)
